# Sapovirus Mc10 capsid protein

Organism: Homo sapiens
Source: Enrichr library Virus-Host PPI P-HIPSTer 2020
Set type: human proteins that interact, or are predicted to interact, with a virus or viral protein
Resource: http://phipster.org/

Genes (20):
- APP (amyloid beta precursor protein)
- ATM (ATM serine/threonine kinase)
- BRCA1 (BRCA1 DNA repair associated)
- CD8A (CD8 subunit alpha)
- FN1 (fibronectin 1)
- GRB2 (growth factor receptor bound protein 2)
- HSPA5 (heat shock protein family A (Hsp70) member 5)
- NPM1 (nucleophosmin 1)
- SFN (stratifin)
- SRC (SRC proto-oncogene, non-receptor tyrosine kinase)
- STAT1 (signal transducer and activator of transcription 1)
- STAT3 (signal transducer and activator of transcription 3)
- SUMO2 (small ubiquitin like modifier 2)
- VCAM1 (vascular cell adhesion molecule 1)
- YWHAB (tyrosine 3-monooxygenase/tryptophan 5-monooxygenase activation protein beta)
- YWHAE (tyrosine 3-monooxygenase/tryptophan 5-monooxygenase activation protein epsilon)
- YWHAG (tyrosine 3-monooxygenase/tryptophan 5-monooxygenase activation protein gamma)
- YWHAH (tyrosine 3-monooxygenase/tryptophan 5-monooxygenase activation protein eta)
- YWHAQ (tyrosine 3-monooxygenase/tryptophan 5-monooxygenase activation protein theta)
- YWHAZ (tyrosine 3-monooxygenase/tryptophan 5-monooxygenase activation protein zeta)
